# chronic myeloid leukemia

Organism: Caenorhabditis elegans
Source: Alliance of Genome Resources disease annotations
Evidence codes: IEA electronic annotation

A myeloid leukemia that is characterized by over production of white blood cells.

Associated genes (72):
- egl-15 (Myoblast growth factor receptor egl-15;receptor protein-tyrosine kinase): marker via orthology, IEA based on FGFR3 (Hsa)
- cyp-13A2 (Putative cytochrome P450 CYP13A2): implicated via orthology, IEA based on CYP3A5 (Hsa)
- cyp-25A3 (Cytochrome P450): implicated via orthology, IEA based on CYP3A5 (Hsa)
- mrp-1 (ABC-type glutathione-S-conjugate transporter): implicated via orthology, IEA based on ABCC2 (Hsa)
- ercc-1 (ERCC1-like central domain-containing protein): implicated via orthology, IEA based on ERCC1 (Hsa)
- chp-1 (Cysteine and histidine-rich domain-containing protein 1): implicated via orthology, IEA based on Chordc1 (Mmu)
- scav-4 (SCAVenger receptor (CD36 family) related): marker via orthology, IEA based on CD36 (Hsa)
- cyp-13A1 (Putative cytochrome P450 CYP13A1): implicated via orthology, IEA based on CYP3A5 (Hsa)
- pgp-5 (P-GlycoProtein related): implicated via orthology, IEA based on ABCB1 (Hsa)
- scav-6 (SCAVenger receptor (CD36 family) related): marker via orthology, IEA based on CD36 (Hsa)
- wht-8 (ABC transporter domain-containing protein): implicated via orthology, IEA based on ABCG2 (Hsa)
- srp-7 (Serpin domain-containing protein): marker via orthology, IEA based on AGT (Hsa)
- sma-4 (Dwarfin sma-4;MH2 domain-containing protein): marker via orthology, IEA based on SMAD4 (Hsa)
- pgp-14 (P-glycoprotein 14): implicated via orthology, IEA based on ABCB1 (Hsa)
- gpx-3 (Glutathione peroxidase 3): implicated via orthology, IEA based on GPX1 (Hsa)
- trt-1 (Telomerase reverse transcriptase): marker via orthology, IEA based on TERT (Hsa)
- sipa-1 (Rap-GAP domain-containing protein): implicated via orthology, IEA based on Sipa1 (Mmu)
- cyp-13B2 (Cytochrome P450): implicated via orthology, IEA based on CYP3A5 (Hsa)
- ced-9 (Apoptosis regulator ced-9): implicated via orthology, IEA based on BCL2L1 (Hsa)
- scav-3 (Sensory neuron membrane protein 2): marker via orthology, IEA based on CD36 (Hsa)
- cyp-25A4 (Cytochrome P450): implicated via orthology, IEA based on CYP3A5 (Hsa)
- abl-1 (F-actin binding domain-containing protein;Tyrosine-protein kinase;Tyrosine-protein kinase abl-1): implicated via orthology, IEA based on ABL1 (Hsa) | marker via orthology, IEA based on ABL1 (Hsa)
- xpd-1 (General transcription and DNA repair factor IIH helicase subunit XPD): implicated via orthology, IEA based on ERCC2 (Hsa)
- sta-1 (Signal transducer and activator of transcription 1): marker via orthology, IEA based on STAT5A (Hsa)
- mthf-1 (putative methylenetetrahydrofolate reductase (NADPH)): implicated via orthology, IEA based on MTHFR (Hsa)
- ced-2 (Cell death abnormality protein 2;SH3 domain-containing protein): implicated via orthology, IEA based on CRKL (Hsa)
- pgp-6 (P-GlycoProtein related): implicated via orthology, IEA based on ABCB1 (Hsa)
- wht-4 (ABC transporter domain-containing protein): implicated via orthology, IEA based on ABCG2 (Hsa)
- wht-2 (ABC transporter domain-containing protein): implicated via orthology, IEA based on ABCG2 (Hsa)
- lin-22 (Helix-loop-helix protein lin-22): implicated via orthology, IEA based on Hes1 (Rno)
- cyp-13A11 (Cytochrome P450): implicated via orthology, IEA based on CYP3A5 (Hsa)
- pgp-7 (P-GlycoProtein related): implicated via orthology, IEA based on ABCB1 (Hsa)
- pgp-3 (Multidrug resistance protein pgp-3): implicated via orthology, IEA based on ABCB1 (Hsa)
- cyp-13A12 (Cytochrome P450): implicated via orthology, IEA based on CYP3A5 (Hsa)
- akt-1 (Serine/threonine-protein kinase akt-1): implicated via orthology, IEA based on AKT1 (Hsa)
- cki-2 (Cyclin-dependent kinase inhibitor domain-containing protein): marker via orthology, IEA based on CDKN1B (Hsa)
- srp-6 (Serpin domain-containing protein): marker via orthology, IEA based on AGT (Hsa)
- usp-4 (Ubiquitin carboxyl-terminal hydrolase): marker via orthology, IEA based on USP15 (Hsa)
- srp-8 (Serpin domain-containing protein): marker via orthology, IEA based on AGT (Hsa)
- scav-2 (SCAVenger receptor (CD36 family) related): marker via orthology, IEA based on CD36 (Hsa)
- cyp-13B1 (Putative cytochrome P450 cyp-13B1): implicated via orthology, IEA based on CYP3A5 (Hsa)
- srp-2 (Serpin domain-containing protein): marker via orthology, IEA based on AGT (Hsa)
- wht-6 (ABC transporter domain-containing protein): implicated via orthology, IEA based on ABCG2 (Hsa)
- scav-1 (SCAVenger receptor (CD36 family) related): marker via orthology, IEA based on CD36 (Hsa)
- pgp-9 (P-GlycoProtein related): implicated via orthology, IEA based on ABCB1 (Hsa)
- pgp-12 (P-GlycoProtein related): implicated via orthology, IEA based on ABCB1 (Hsa)
- cyp-13A8 (Putative cytochrome P450 CYP13A8): implicated via orthology, IEA based on CYP3A5 (Hsa)
- mes-2 (Histone-lysine N-methyltransferase mes-2): marker via orthology, IEA based on EZH2 (Hsa)
- unc-62 (Homeobox protein unc-62): implicated via orthology, IEA based on CUP9 (Sce)
- wht-1 (ABC transporter ATP-binding protein/permease wht-1): implicated via orthology, IEA based on ABCG2 (Hsa)
- mrp-7 (Multidrug resistance protein mrp-7): implicated via orthology, IEA based on ABCC2 (Hsa)
- wht-5 (ABC transporter domain-containing protein): implicated via orthology, IEA based on ABCG2 (Hsa)
- rsp-3 (putative splicing factor, arginine/serine-rich 3): marker via orthology, IEA based on SRSF1 (Hsa)
- mrp-2 (ABC-type glutathione-S-conjugate transporter): implicated via orthology, IEA based on ABCC2 (Hsa)
- pgp-4 (P-GlycoProtein related): implicated via orthology, IEA based on ABCB1 (Hsa)
- cyp-13A7 (Putative cytochrome P450 CYP13A7): implicated via orthology, IEA based on CYP3A5 (Hsa)
- cyp-13A5 (Putative cytochrome P450 CYP13A5): implicated via orthology, IEA based on CYP3A5 (Hsa)
- soc-1 (Multisubstrate adapter protein soc-1): marker via orthology, IEA based on GAB2 (Hsa)
- aph-2 (Nicastrin): implicated via orthology, IEA based on Ncstn (Mmu)
- ced-3 (Cell death protein 3 subunit p17): marker via orthology, IEA based on CASP6 (Hsa)
- cki-1 (Cyclin-dependent kinase inhibitor 1): marker via orthology, IEA based on CDKN1B (Hsa)
- cyp-13A3 (Putative cytochrome P450 CYP13A3): implicated via orthology, IEA based on CYP3A5 (Hsa)
- cyp-13A10 (Putative cytochrome P450 CYP13A10): implicated via orthology, IEA based on CYP3A5 (Hsa)
- acn-1 (Inactive angiotensin-converting enzyme-related protein): marker via orthology, IEA based on ACE (Hsa)
- pgp-1 (Multidrug resistance protein pgp-1): implicated via orthology, IEA based on ABCB1 (Hsa)
- pgp-8 (P-GlycoProtein related): implicated via orthology, IEA based on ABCB1 (Hsa)
- pgp-2 (ABC-type xenobiotic transporter): implicated via orthology, IEA based on ABCB1 (Hsa)
- pag-3 (Zinc finger protein GFI1 homolog pag-3): marker via orthology, IEA based on GFI1 (Hsa); IEA based on GFI1 (Hsa), GFI1B (Hsa)
- scav-5 (SCAVenger receptor (CD36 family) related): marker via orthology, IEA based on CD36 (Hsa)
- cyp-13A6 (Putative cytochrome P450 CYP13A6): implicated via orthology, IEA based on CYP3A5 (Hsa)
- akt-2 (Serine/threonine-protein kinase akt-2): implicated via orthology, IEA based on AKT1 (Hsa)
- cyp-13A4 (Putative cytochrome P450 CYP13A4): implicated via orthology, IEA based on CYP3A5 (Hsa)

Identifier: DOID:8552
Synonyms: chronic granulocytic leukaemia; chronic granulocytic leukemia; chronic granulocytic leukemias; chronic myelocytic leukemia; chronic myelocytic leukemias; chronic myelogenous leukaemia
Parent terms: is a myeloid neoplasm; is a myeloid leukemia
